positive regulation of dendritic cell antigen processing and presentation
Sus scrofa, Gene Ontology annotations

Any process that activates or increases the frequency, rate, or extent of dendritic cell antigen processing and presentation.

Identifier: GO:0002606
Synonyms: up regulation of dendritic cell antigen processing and presentation; up-regulation of dendritic cell antigen processing and presentation; upregulation of dendritic cell antigen processing and presentation
Parent terms: is a positive regulation of antigen processing and presentation; is a regulation of dendritic cell antigen processing and presentation
Regulates: positively regulates dendritic cell antigen processing and presentation
Aspect: biological process
Evidence codes: IEA electronic annotation

Genes annotated directly (1):
- CD74 (CD74 molecule): involved in, IEA
